# embryonic skeletal system morphogenesis

Organism: Xenopus tropicalis
Source: Gene Ontology annotations
Aspect: biological process
Evidence codes: IBA biological aspect of ancestor; ISS sequence or structural similarity

The process in which the anatomical structures of the skeleton are generated and organized during the embryonic phase.

Genes annotated directly (1):
- fuz (fuzzy planar cell polarity protein): acts upstream of or within, ISS

Genes annotated directly: involved in, IBA (12):
- hoxc5 (homeobox C5)
- hoxb4 (homeobox B4)
- hoxa3 (homeobox A3)
- hoxb3 (homeobox B3)
- hoxa9 (homeobox A9)
- hoxa4 (homeobox A4)
- hoxb9 (homeobox B9)
- hoxd4 (homeobox D4)
- hoxd3 (homeobox D3)
- ventx2 (VENT homeobox 2 gene 1)
- hoxd9 (homeobox D9)
- hoxc3 (homeobox C3)

Further genes annotated to more specific terms (6):
hoxa11, hoxc11, hoxd11, nipbl, pdgfra, rac1

Identifier: GO:0048704
Synonyms: embryonic skeletal morphogenesis
Parent terms: is a embryonic organ morphogenesis; is a skeletal system morphogenesis; part of embryonic skeletal system development
Child terms with annotated genes: embryonic cranial skeleton morphogenesis (3); embryonic skeletal joint morphogenesis (3)
